Translocator protein (TSPO)
Therapeutic Target Database, successful target

Gene: TSPO
Synonyms: Peripheral-type benzodiazepine receptor; Peripheral benzodiazepine receptor; PKBS; PBR; Mitochondrial benzodiazepine receptor; MBR; BZRP
Class: Cholesterol/porphyrin uptake translocator
Function: Promotes the transport of cholesterol across mitochondrial membranes and may play a role in lipid metabolism, but its precise physiological role is controversial. It is apparently not required for steroid hormone biosynthesis. Was initially identified as peripheral-type benzodiazepine receptor; can also bind isoquinoline carboxamides. Can bind protoporphyrin IX and may play a role in the transport of porphyrins and heme.

Drugs by highest clinical status
Approved: Quazepam (modulator); Temazepam (modulator); Chlordiazepoxide (modulator); Fludiazepam (agonist); Eszopiclone (agonist); Diazepam (agonist); Flurazepam (modulator); Oxazepam (agonist); Lorazepam (modulator); Adinazolam (agonist); Prazepam (modulator); Alprazolam (agonist); Estazolam (agonist); Clorazepate (modulator); Cinolazepam (binder); Clotiazepam (agonist); Chlormezanone (agonist); Triazolam (modulator); Midazolam (modulator); Flunitrazepam (agonist); Halazepam (modulator); Alpidem (inhibitor); Flumazenil (antagonist)
Phase 2: TLN-4601 (modulator); ONO-2952 (antagonist); SSR-180575 (inhibitor); 11C-PBR-28 (binder); Dextofisopam (agonist)
Phase 1: BAY-85-8102 (agonist); 18F-FEDAA-1106 (modulator)
Patented: Imidazopyridine acetamide analog 7 (ligand); Indole-based analog 5 (ligand); PMID27607364-Compound-65 (ligand); PMID27599163-Compound-79 (ligand); Isoquinoline carboxamide derivative 1 (ligand); Pyrazolopyrimidine acetamide analog 1 (ligand); Indole-based analog 10 (ligand); Imidazopyridine derivative 2 (ligand); Quinazoline derivative 5 (ligand); Tricyclic indole compound 11 (ligand); Benzothiazepine analog 3 (ligand); PMID27607364-Compound-64 (ligand); Imidazo[1,2-b]pyridazine acetamide derivative 4 (ligand); Aryl oxyanilide derivative 1 (ligand); Tricyclic indole compound 12 (ligand); Benzothiazepine analog 6 (ligand); PMID27607364-Compound-141 (ligand); PMID27607364-Compound-60 (ligand); Imidazopyridine acetamide analog 2 (ligand); Quinazoline derivative 2 (ligand); Quinoline carboxamide derivative 8 (ligand); Quinoline carboxamide derivative 9 (ligand); PMID27599163-Compound-76 (ligand); Imidazo[1,2-b]pyridazine acetamide derivative 5 (ligand); Benzimidazolone acetamide derivative 1 (ligand); Aryl oxyanilide derivative 2 (ligand); Imidazo[1,2-b]pyridazine acetamide derivative 3 (ligand); Benzothiazepine analog 2 (ligand); PMID27599163-Compound-78 (ligand); Imidazo[1,2-b]pyridazine acetamide derivative 6 (ligand); PMID27599163-Compound-82 (ligand); Quinazoline derivative 3 (ligand); PMID27607364-Compound-58 (ligand); Benzimidazolone acetamide derivative 2 (ligand); PMID27599163-Compound-81 (ligand); Quinoline carboxamide derivative 7 (ligand); Indole-based analog 9 (ligand); Iodophenyl-N-methyl-N-fluoroalkyl-3-isoquinoline carboxamide derivative 3 (ligand); PMID27607364-Compound-59 (ligand); Tricyclic indole compound 14 (ligand); Imidazopyridine acetamide analog 6 (ligand); Tricyclic indole compound 7 (ligand); Iodophenyl-N-methyl-N-fluoroalkyl-3-isoquinoline carboxamide derivative 2 (ligand); Quinoline carboxamide derivative 4 (ligand); Aryl oxyanilide derivative 3 (ligand); Bidentate pyrazolopyrimidine acetamide analog 3 (ligand); Benzothiazepine analog 8 (ligand); Benzothiazepine analog 7 (ligand); Benzothiazepine analog 5 (ligand); Phenylpurine acetamide analog 2 (ligand); Imidazopyridine derivative 1 (ligand); Iodophenyl-N-methyl-N-fluoroalkyl-3-isoquinoline carboxamide derivative 1 (ligand); PMID27607364-Compound-62 (ligand); PMID27599163-Compound-77 (ligand); Imidazo[1,2-b]pyridazine acetamide derivative 7 (ligand); Tricyclic indole compound 6 (ligand); Quinazoline derivative 6 (ligand); Imidazopyridine acetamide analog 4 (ligand); Benzoxazepine analog 1 (ligand); Bidentate pyrazolopyrimidine acetamide analog 2 (ligand)
Patented: Tricyclic indole compound 2 (ligand); Pyrazolopyrimidine acetamide analog 2 (ligand); PMID27599163-Compound-75 (ligand); Imidazo[1,2-b]pyridazine acetamide derivative 1 (ligand); Imidazopyridine acetamide analog 3 (ligand); Phenylpurine acetamide analog 1 (ligand); PMID27607364-Compound-4 (ligand); Tricyclic indole compound 5 (ligand); Benzothiazepine analog 9 (ligand); Quinoline carboxamide derivative 6 (ligand); Imidazo[1,2-b]pyridazine acetamide derivative 2 (ligand); Quinoline carboxamide derivative 5 (ligand); Imidazopyridine acetamide analog 1 (ligand); Tricyclic indole compound 9 (ligand); Tricyclic indole compound 3 (ligand); Benzodiazepine derivative 1 (ligand); PMID27607364-Compound-162 (ligand); Tricyclic indole compound 10 (ligand); Quinazoline derivative 4 (ligand); PMID27607364-Compound-61 (ligand); Quinazoline derivative 7 (ligand); Tricyclic indole compound 4 (ligand); PMID27599163-Compound-52 (ligand); Imidazopyridine acetamide analog 5 (ligand); Tricyclic indole compound 1 (ligand); Bidentate pyrazolopyrimidine acetamide analog 1 (ligand); Bidentate pyrazolopyrimidine acetamide analog 4 (ligand); Tricyclic indole compound 8 (ligand); Quinoline carboxamide derivative 10 (ligand); PMID27607364-Compound-63 (ligand); Benzothiazepine analog 1 (ligand); Benzothiazepine analog 4 (ligand); PMID27607364-Compound-10 (ligand)
Discontinued in Phase 3: Ro-16-6028 (modulator)
Discontinued in Phase 2: S-8510 (agonist); Emapunil (agonist); TRO-40303 (modulator); Lirequinil (agonist)
Discontinued in Phase 1: Imepitoin (agonist)
Terminated: Miltirone (modulator); Ginkgolide B (GKB) (suppressor); DAA-1097 (agonist); NS-2979 (modulator); NNC-13-8119 (modulator)
Investigative: TGSC01AA(4) (binder); 11C-PBR-170 (binder); N,N-Dimethyl-2-(2-phenyl-1H-indol-3-yl)-acetamide (inhibitor); 6-Thia-10b-aza-benzo[e]azulen-4-one (inhibitor); 5-Phenyl-6-thia-10b-aza-benzo[e]azulen-4-one (inhibitor); N,N-Dihexyl-2-(2-phenyl-1H-indol-3-yl)-acetamide (inhibitor); FGIN-1-27 (binder); 5-Phenyl-6-thia-10b-aza-benzo[e]azulene (inhibitor); Benzodiazepine (agonist); U-89854 (modulator); 4-Methoxy-5-phenyl-6-thia-10b-aza-benzo[e]azulene (inhibitor); N-Hexyl-2-(2-phenyl-1H-indol-3-yl)-acetamide (inhibitor); (R)PK-11195 (inhibitor); N,N-Diethyl-2-(2-phenyl-1H-indol-3-yl)-acetamide (inhibitor); 2-(2-Phenyl-1H-indol-3-yl)-N,N-dipropyl-acetamide (inhibitor); Ro 5-4864 (binder); PK 11195 (binder)
